GO term: multicellular organismal-level homeostasis
Species: Drosophila melanogaster
Database: Gene Ontology annotations
Description: Any process involved in the maintenance of an internal steady state at the level of the multicellular organism.
Identifier: GO:0048871
Parent terms: is a multicellular organismal process; is a homeostatic process
Child terms with annotated genes: temperature homeostasis (6); tissue homeostasis (66); homeostasis of number of cells (43); anatomical structure homeostasis (90); energy homeostasis (12); multicellular organismal-level chemical homeostasis (6); sleep homeostasis (1)
Aspect: biological process
Evidence codes: IEA electronic annotation

Genes annotated directly (1):
- crb (crumbs): involved in, IEA

Further genes annotated to more specific terms (147):
AcCoAS Ama Arf1 arm Arr1 Arr2 asrij asRNA:ASTR Atac2 Atg1 Atg13 Atg16 Atg17 Atg9 Atpalpha Atx-1 boss brm bun Burs Cat CDase CG10939 CG42249 CG46339
CG7320 CG8100 chico ClC-a cnc Col4a1 cold Csk Culd cv-c Dad DIP1 disco dlg1 dpp Drip dsh Egfr esg ex Fbp1 Fbp2 fz fz2 GATAe
gl Gtpx H hep HisT Hsc70-3 if IKKepsilon Ilp2 Imp ine InR ITP Lac Lar lin-28 Lsp1alpha Lsp1beta Lsp1gamma Lsp2 M6 Mad Madm Mer mew
mfrn Mgtor mir-125 mir-210 mir-278 mir-305 mir-bft mir-let7 Mkp3 Moe mys N Nach ninaC Nmnat norpA Ote p53 Patj Pdfr peb per Pi3K59F Pi3K92E pie
PIP82 Pvr Rab19 RanBPM Ras85D rdgA rhea rho rk Sara SERCA sev shg shv sip3 sisRNA:1 sqa sqh Src42A srl srp Stat92E stx tai Tao
tefu THADA tim trp Tsc1 tsr Ttd14 tup upd1 upd2 upd3 ush Vps15 Vps25 wb wdp Wnt2 Wnt4 Xbp1 yrt zip Zip99C
